Term: ICD10:D53
Species: Homo sapiens
Database: DISEASES (Jensen lab), knowledge channel; confidence from 1 to 5

Genes annotated directly (2):
- CUBN (cubilin): confidence 5, MedlinePlus
- AMN (amnion associated transmembrane protein): confidence 5, MedlinePlus
